# protein localization to astral microtubule (GO:1902888)

Organism: Mus musculus
Source: miEAA, GO Annotations indirect mature

microRNAs (17):
- mmu-miR-449a-5p
- mmu-miR-144-3p
- mmu-miR-449b
- mmu-miR-709
- mmu-miR-129-2-3p
- mmu-miR-34b-5p
- mmu-miR-363-5p
- mmu-miR-298-5p
- mmu-miR-1946a
- mmu-miR-34c-5p
- mmu-miR-101b-3p
- mmu-miR-101a-3p
- mmu-miR-546
- mmu-miR-1946b
- mmu-miR-449c-5p
- mmu-miR-129-1-3p
- mmu-miR-34a-5p
